Tyrosine catabolism
Rattus norvegicus, Reactome, Enrichment Map gene sets

Identifier: R-RNO-8963684.1
Note: members projected from human orthologs

Genes (5):
Fah, Tat, Gstz1, Hpd, Hgd
